# Leukoencephalopathy, Motor Delay, Spasticity, and Dysarthria Syndrome

Organism: Rattus norvegicus
Source: Rat Genome Database disease ontology annotations
Evidence codes: ISO sequence orthology

Genes annotated directly (1):
- Eif2ak1 (eukaryotic translation initiation factor 2 alpha kinase 1): ISO from OMIM; ISO from ClinVar PMID:25741868

Identifier: DOID:9006620
Synonyms: LEMSPAD; LEMSPAD syndrome
Parent terms: is a Dysarthria; is a Leukoencephalopathies; is a Muscle Spasticity
